Gene group: Methionine adenosyltransferase family (MAT)
Species: Homo sapiens
Database: HGNC gene groups
Description: References: PMID:23425511.
Identifier: HGNC group 2234

Members (2):
- MAT1A (methionine adenosyltransferase 1A)
- MAT2A (methionine adenosyltransferase 2A)
